labial sensillum
Drosophila melanogaster, Alliance of Genome Resources curated wild-type expression

Any sensillum (FBbt:00007152) that is part of some labial segment (FBbt:00000014).

Identifier: FBbt:00002721
Parent terms: is a head sensillum; part of labial segment
Child terms with annotated genes: adult labellum sensillum (71)

Genes expressed here (2):
- nan (nanchung): (adult stage, in situ reporter) PMID:19874792
- nocte (no circadian temperature entrainment): (adult stage, in situ reporter) PMID:19874792

Further genes annotated to more specific terms (71):
anox ChAT Desi dpr1 fuss Galphas Gr22b Gr22c Gr22d Gr22e Gr22f Gr28a Gr28b Gr2a Gr32a Gr33a Gr36a Gr36b Gr36c Gr39a Gr39b Gr47a Gr57a Gr58b Gr59a
Gr59b Gr59c Gr59d Gr5a Gr61a Gr64b Gr64c Gr64e Gr64f Gr66a Gr89a Gr8a Gr92a Gr93a Gr93b Gr98b Gr98c Gr98d Ir11a Ir25a Ir47a Ir56a Ir56b Ir56d Ir60c
Ir60d Ir76b Ir7a Ir7c Ir94b Ir94e Lk Mvl nompC Obp19d Obp49a Obp56e Obp56g Obp57c Obp83cd ppk11 ppk28 ppk29 pros TrpA1 trpl
